Organism: Mus musculus
Source: Alliance of Genome Resources curated wild-type expression
Aspect: anatomical structure

Genes expressed here (66):
- Aldh1a1 (aldehyde dehydrogenase family 1, subfamily A1): (TS26, RNA in situ) PMID:16615129
- Aqp2 (aquaporin 2): (TS26, immunohistochemistry) PMID:11081612
- Arhgap12 (Rho GTPase activating protein 12): (TS27, immunohistochemistry) PMID:24942165
- Atoh1 (atonal bHLH transcription factor 1): (TS27, knock-in reporter) PMID:31932950; (TS27, knock-in reporter) PMID:12441305; 4 more
- Ca11 (carbonic anhydrase 11): (TS28, RNA in situ) PMID:23233153
- Ca12 (carbonic anhydrase 12): (TS28, RNA in situ) PMID:23233153
- Cachd1 (cache domain containing 1): (TS28, RNA in situ) PMID:34388681
- Calb2 (calbindin 2): (TS27, immunohistochemistry) PMID:20856818; (TS26, immunohistochemistry) PMID:10364557
- Cthrc1 (collagen triple helix repeat containing 1): (TS26, knock-in reporter) PMID:18606138
- Cyp26b1 (cytochrome P450, family 26, subfamily b, polypeptide 1): (TS26, RNA in situ) PMID:16615129
- Dusp6 (dual specificity phosphatase 6): (TS26, RNA in situ) PMID:18058922
- Elmod1 (ELMO/CED-12 domain containing 1): (TS28, RNA in situ) PMID:22558334
- Esrrb (estrogen related receptor, beta): (TS26, RNA in situ) PMID:18179891
- Fgf10 (fibroblast growth factor 10): (TS27, RNA in situ) PMID:12761848
- Fzd3 (frizzled class receptor 3): (TS26, immunohistochemistry) PMID:16495441
- Fzd6 (frizzled class receptor 6): (TS26, immunohistochemistry) PMID:16495441
- Gas1 (growth arrest specific 1): (TS27, RNA in situ) PMID:29139542
- Gnai3 (G protein subunit alpha i3): (TS27, immunohistochemistry) PMID:28346477
- Gpsm2 (G-protein signalling modulator 2 (AGS3-like, C. elegans)): (TS27, immunohistochemistry) PMID:28346477; (TS27, immunohistochemistry) PMID:20602914
- Hspa1a (heat shock protein family A (Hsp70) member 1A): (TS28, immunohistochemistry) PMID:34003106; (TS27, immunohistochemistry) PMID:34003106
- Id1 (inhibitor of DNA binding 1, HLH protein): (TS27, immunohistochemistry) PMID:34003106; (TS28, immunohistochemistry) PMID:34003106
- Itga8 (integrin alpha 8): (TS27, immunohistochemistry) PMID:10742111
- Kcna10 (potassium voltage-gated channel, shaker-related subfamily, member 10): (TS28, immunohistochemistry) PMID:22446089
- Kcnq4 (potassium voltage-gated channel, subfamily Q, member 4): (TS27, immunohistochemistry) PMID:17292869; (TS28, immunohistochemistry) PMID:17292869
- Lhx3 (LIM homeobox protein 3): (TS28, knock-in reporter) PMID:29508544; (TS28, immunohistochemistry) PMID:17604700
- Lrig2 (leucine-rich repeats and immunoglobulin-like domains 2): (TS28, knock-in reporter) PMID:24086156
- Mir140 (microRNA 140): (TS27, RNA in situ) PMID:28941704; (TS27, RNA in situ) PMID:20467336
- Mir182 (microRNA 182): (TS27, RNA in situ) PMID:20467336
- Mir429 (microRNA 429): (TS27, RNA in situ) PMID:28941704
- Mir96 (microRNA 96): (TS27, RNA in situ) PMID:28941704
- Mirc35hg (microRNA cluster 35, host gene): (TS28, knock-in reporter) PMID:23341629
- Msi1 (musashi RNA-binding protein 1): (TS28, immunohistochemistry) PMID:15076722
- Msrb3 (methionine sulfoxide reductase B3): (TS28, immunohistochemistry) PMID:24191262
- Mycl (Mycl proto-oncogene, bHLH transcription factor): (TS27, RNA in situ) PMID:21448975
- Mycn (Mycn proto-oncogene, bHLH transcription factor): (TS27, RNA in situ) PMID:21448975
- Myo6 (myosin VI): (TS27, immunohistochemistry) PMID:24942165; (TS28, immunohistochemistry) PMID:17604700; 1 more
- Myo7a (myosin VIIA): (TS26, immunohistochemistry) PMID:30410537; (TS26, immunohistochemistry) PMID:29107558; 7 more
- Nefm (neurofilament, medium polypeptide): (TS27, immunohistochemistry) PMID:34003106; (TS26, immunohistochemistry) PMID:29107558
- Nr3c1 (nuclear receptor subfamily 3, group C, member 1): (TS27, immunohistochemistry) PMID:8908249; (TS28, immunohistochemistry) PMID:8908249
- Ocm (oncomodulin): (TS27, immunohistochemistry) PMID:34003106
- Odf2 (outer dense fiber of sperm tails 2): (TS28, immunohistochemistry) PMID:22446089
- Otog (otogelin): (TS28, immunohistochemistry) PMID:11506947
- Otol1 (otolin 1): (TS27, immunohistochemistry) PMID:20856818
- Pax2 (paired box 2): (TS28, immunohistochemistry) PMID:30410537
- Prkcz (protein kinase C, zeta): (TS27, immunohistochemistry) PMID:28346477
- Prps1 (phosphoribosyl pyrophosphate synthetase 1): (TS26, RNA in situ) PMID:20021999
- Ptprq (protein tyrosine phosphatase receptor type Q): (TS28, immunohistochemistry) PMID:14534255
- Pxn (paxillin): (TS28, immunohistochemistry) PMID:22446089
- Rab3a (RAB3A, member RAS oncogene family): (TS26, immunohistochemistry) PMID:9088571
- Rbm24 (RNA binding motif protein 24): (TS27, immunohistochemistry) PMID:30133047
- Slc17a8 (solute carrier family 17 (sodium-dependent inorganic phosphate cotransporter), member 8): (TS27, RNA in situ) PMID:29706463
- Smpx (small muscle protein, X-linked): (TS28, RNA in situ) PMID:23233153
- Sobp (sine oculis binding protein): (TS27, RNA in situ) PMID:18579736
- Sorcs2 (sortilin-related VPS10 domain containing receptor 2): (TS26, immunohistochemistry) PMID:28346477
- Sox10 (SRY (sex determining region Y)-box 10): (TS27, knock-in reporter) PMID:23684581; (TS27, knock-in reporter) PMID:19748502
- Sox2 (SRY (sex determining region Y)-box 2): (TS28, immunohistochemistry) PMID:34003106; (TS28, immunohistochemistry) PMID:30410537; 2 more
- Sptan1 (spectrin alpha, non-erythrocytic 1): (TS28, immunohistochemistry) PMID:23996638
- Srrm4 (serine/arginine repetitive matrix 4): (TS27, RNA in situ) PMID:23055939; (TS28, RNA in situ) PMID:23055939
- Sulf1 (sulfatase 1): (TS27, RNA in situ) PMID:25370455
- Sulf2 (sulfatase 2): (TS27, RNA in situ) PMID:25370455
- Syp (synaptophysin): (TS26, immunohistochemistry) PMID:9088571
- Tgfb2 (transforming growth factor, beta 2): (TS26, RNA in situ) PMID:10349630
- Tjp2 (tight junction protein 2): (TS27, immunohistochemistry) PMID:20602916
- Tmc1 (transmembrane channel-like gene family 1): (TS28, knock-in reporter) PMID:22105175
- Tmc2 (transmembrane channel-like gene family 2): (TS28, knock-in reporter) PMID:22105175; (TS27, RNA in situ) PMID:22105175
- Wnt3 (WNT family member 3): (TS27, immunohistochemistry) PMID:34003106; (TS28, immunohistochemistry) PMID:34003106; 1 more

Structure: crista ampullaris
Identifier: EMAPA:32791
Parent terms: part of semicircular duct ampulla
Child terms with annotated genes: crista ampullaris neuroepithelium (2)
